HEPTABARBITAL
Homo sapiens, Probes & Drugs

Targets (10):
- CHRNA4 (cholinergic receptor nicotinic alpha 4 subunit): antagonist
- CHRNA7 (cholinergic receptor nicotinic alpha 7 subunit): antagonist
- GABRA1 (gamma-aminobutyric acid type A receptor subunit alpha1): potentiator
- GABRA2 (gamma-aminobutyric acid type A receptor subunit alpha2): potentiator
- GABRA3 (gamma-aminobutyric acid type A receptor subunit alpha3): potentiator
- GABRA4 (gamma-aminobutyric acid type A receptor subunit alpha4): potentiator
- GABRA5 (gamma-aminobutyric acid type A receptor subunit alpha5): potentiator
- GABRA6 (gamma-aminobutyric acid type A receptor subunit alpha6): potentiator
- GRIA2 (glutamate ionotropic receptor AMPA type subunit 2): antagonist
- GRIK2 (glutamate ionotropic receptor kainate type subunit 2): antagonist
